ADAMTS9-AS2 (Homo sapiens): relations recorded in curated interaction databases

ADAMTS9-AS2 interacts with ATF1 (BioGRID) [PMID 31632968]; FUS (BioGRID) [PMID 31632968].